# R2TP complex

Organism: Homo sapiens
Source: Gene Ontology annotations
Aspect: cellular component
Evidence codes: IBA biological aspect of ancestor; IDA direct assay; IPI physical interaction

A highly conserved protein complex comprised of two ATP-dependent DNA helicases (Rvb1p and Rvb2p in yeast, Pontin52 and Reptin52 in humans), Pih1p in yeast or PIH1D1 in humans, and Tah1 in yeast or RPAP3 in humans. The complex associates with Hsp90 and is thought to have a role in assembly of large protein or protein/nucleic acid complexes. In this role it is involved in multiple processes such as box C/D snoRNP biogenesis, phosphatidylinositol-3 kinase-related protein kinase (PIKK) signaling, RNA polymerase II assembly, and others.

Genes annotated directly (5):
- PIH1D1 (PIH1 domain containing 1): part of, IDA PMID:21078300; IDA PMID:26711270; IPI PMID:29662061; IBA
- PIH1D2 (PIH1 domain containing 2): part of, IBA
- RPAP3 (RNA polymerase II associated protein 3): part of, IDA PMID:26711270; IPI PMID:29662061
- RUVBL1 (RuvB like AAA ATPase 1): part of, IDA PMID:26711270; IPI PMID:29662061; IDA PMID:33367824; IBA
- RUVBL2 (RuvB like AAA ATPase 2): part of, IDA PMID:26711270; IPI PMID:29662061; IDA PMID:33367824; IBA

Identifier: GO:0097255
Parent terms: is a protein-containing complex
